# Impaired folate absorption

Organism: Homo sapiens
Source: Human Phenotype Ontology gene annotations

Reduced ability to absorb folate in the diet. This finding can be measured by a folic acid loading test in which blood concentration of folate is measured after oral administration of folic acid.

Genes with this phenotype in their diseases (1):
- SLC46A1 (solute carrier family 46 member 1): hereditary folate malabsorption (OMIM:229050)

Identifier: HP:6000258
Parent terms: is a Abnormality of vitamin metabolism
